Organism: Homo sapiens
Source: Harmonizome dataset Kinase Library Serine Threonine Kinome Atlas
Set type: kinase
Association: substrate-kinase associations from high-thorughput phosphoproteomics data
Measurement: protein phosphorylation by PSPA

Genes (100):
SEC24C, WNK1, KMT2B, MACF1, TTN, CBARP, IL17RC, THRAP3, CCDC61, TNK1, PPFIA1, HECTD3, RITA1, RBMX, BRCA2, NISCH, CSNK1E, ELK1, EIF4G1, TACC2, WRNIP1, EPS8, BIRC6, TNFAIP1, JUND,
UCKL1, PPME1, GLI1, SAMD11, POLR1G, PIM2, ZNF687, STRN4, SH3BP1, RPS2, CCNL2, TOM1, GPATCH8, TMCO1, CD19, ZNF503, PATZ1, ZZEF1, E2F4, TXLNG, LRBA, MAZ, LYSMD2, GRB7, ARID1A,
HOXA10, PPP1R14B, VHL, SLAIN2, YRDC, CNOT12, TP53BP1, COPS7A, TRAPPC12, AHDC1, SRRM1, SSB, SAMD1, FGB, SH3KBP1, MAP1A, PCNT, GAS2L1, NUP107, ABI1, RAPGEF6, PGBD3, PYGO2, TPCN1, CUX1,
CAVIN3, PABPN1, NR2F1, SETD5, TP53, DDX54, SSH3, CENPV, FAM110A, WIZ, CHD8, IRX5, POLL, SGIP1, NPAT, ACBD3, MEPCE, TAF4, BAG6, USP33, DDX10, NUP133, RBM12B, MAP3K21, AFF1

Gene set: MPSK1
serine/threonine kinase 16.  (NCBI Entrez Gene Database, 8576)
